# Melanoma A-375 BTO:0002806 5hrs 50cm 400to1200

Organism: Homo sapiens
Source: Enrichr library ProteomicsDB 2020
Set type: proteins with high abundance in a cell line or tissue by mass spectrometry
Resource: https://www.proteomicsdb.org/

Genes (197):
ACTB, ACY1, ADAT1, AHDC1, AKT3, ALDH1A3, AMACR, AMOTL1, ANKIB1, ANXA1, AP5B1, ARHGAP39, ARHGEF40, ASB9, ATP5MF, BARD1, BCCIP, BCL9, BCOR, BIRC2, BSCL2, C1QBP, CA5B, CA9, CADM4,
CAPS, CASZ1, CBFA2T2, CBX8, CCT6B, CDC37, CDC42EP3, CHCHD4, CHPT1, CLMN, CMTM7, CNPY4, CNTNAP1, COL4A1, COL4A2, COX17, COX5A, CSPP1, CTSL, DCAF16, DDX59, DHPS, EIF4EBP1, EIF5A, EPC1,
ERCC1, ERO1B, EVI5, EXTL2, FAAP100, FARP1, FBXO11, FCER1G, FKBP10, FMNL2, FOSL1, FOXJ3, FRMD4A, GCSH, GLS2, GNAO1, GNE, GPAT3, GTF2IRD1, H1-2, HDGF, HMGA1, HNRNPM, HPCAL1, IL13RA2,
INPP5F, IRS2, ITGB8, KCNN4, KDM6A, KHDRBS1, KHSRP, LARP6, LATS1, LMNA, LMTK2, LOXL4, LPCAT2, LRRK1, LSM5, LYPLA2, LYST, MAGEA4, MAGOH, MANSC1, MAVS, MCFD2, MED7, MELTF, MOCOS,
MPDU1, MPLKIP, MRPL12, MT2A, MTAP, NDEL1, NES, NFYA, NHSL1, NPM1, NUCKS1, NUP62, OSBPL10, P3H3, PACSIN3, PAFAH1B2, PAPSS2, PDE1C, PDLIM3, PDLIM4, PHC2, PHF12, PHF21A, PHLDB1, PJA2,
PLOD3, PLXNA2, POLI, PPFIBP1, PPM1G, PRDM10, PRKCSH, PRKD1, PYGB, QDPR, R3HDM4, RAD23B, RAI1, REST, RGL2, RNF5, RPL10A, RPLP0, RPLP1, RPLP2, RPS15, RPS6KA3, S100A1, S100A13, S100B,
SCO1, SEC61G, SENP6, SERBP1, SH3PXD2A, SHROOM2, SHROOM3, SIK2, SLC26A2, SLC4A7, SNX14, SOX10, SPRY4, SREBF2, SRP72, STARD13, STOML2, STRA6, SYNM, TBP, TBX3, THADA, THEM4, TINAGL1, TMEM161A,
TNRC18, TNRC6C, TOMM6, TOR1AIP2, TPCN1, TPP1, TRERF1, TTC21B, TUSC3, UBE2N, UBQLN1, USP40, VAT1L, WNK4, WWTR1, YIF1B, ZBTB2, ZEB1, ZKSCAN1, ZNF316, ZNF384, ZNF740
